enamel organ
Mus musculus, Alliance of Genome Resources curated wild-type expression

Identifier: EMAPA:32888
Parent terms: part of tooth epithelium
Child terms with annotated genes: upper jaw tooth enamel organ (37); lower jaw tooth enamel organ (137); molar enamel organ (205); incisor enamel organ (94); enamel (13); cervical loop (241); Hertwig's epithelial root sheath (20); enamel epithelium (197)
Aspect: anatomical structure

Genes expressed here (119):
- Ahr (aryl-hydrocarbon receptor): (TS27, immunohistochemistry) PMID:12068950; (TS27, RNA in situ) PMID:12068950; 1 more
- Amelx (amelogenin, X-linked): (TS26, immunohistochemistry) PMID:19097165; (TS23, immunohistochemistry) PMID:19097165
- Arnt (aryl hydrocarbon receptor nuclear translocator): (TS28, immunohistochemistry) PMID:12068950
- Atp8a1 (ATPase phospholipid transporting 8A1): (TS28, RNA in situ) PMID:11015572
- Axin2 (axin 2): (TS22, RNA in situ) PMID:15042511; (TS23, knock-in reporter) PMID:19653310
- Bmp2 (bone morphogenetic protein 2): (TS27, RNA in situ) PMID:18424784
- Bmp4 (bone morphogenetic protein 4): (TS24, RNA in situ) PMID:7589793
- Bsg (basigin): (TS26, immunohistochemistry) PMID:27075451; (TS27, immunohistochemistry) PMID:27075451
- Capn1 (calpain 1): (TS27, immunohistochemistry) PMID:19683220
- Capn2 (calpain 2): (TS27, immunohistochemistry) PMID:19683220
- Cast (calpastatin): (TS27, immunohistochemistry) PMID:19683220
- Cav1 (caveolin 1, caveolae protein): (TS21, immunohistochemistry) PMID:27075451; (TS27, immunohistochemistry) PMID:27075451; 1 more
- Ccn2 (cellular communication network factor 2): (TS27, immunohistochemistry) PMID:28825193
- Cdc42 (cell division cycle 42): (TS27, immunohistochemistry) PMID:29684584; (TS23, immunohistochemistry) PMID:29684584
- Cdh1 (cadherin 1): (TS21, immunohistochemistry) PMID:8619966; (TS27, immunohistochemistry) PMID:8619966
- Cdh3 (cadherin 3): (TS27, immunohistochemistry) PMID:8619966
- Clu (clusterin): (TS24, RNA in situ) PMID:8354695; (TS26, RNA in situ) PMID:8354695
- Crlf1 (cytokine receptor-like factor 1): (TS24, RNA in situ) PMID:15683542
- Csnk2a1 (casein kinase 2, alpha 1 polypeptide): (TS26, immunohistochemistry) PMID:8184654; (TS26, RNA in situ) PMID:8184654
- Ctnnb1 (catenin beta 1): (TS22, immunohistochemistry) PMID:14997319
- Cyp26c1 (cytochrome P450, family 26, subfamily c, polypeptide 1): (TS24, RNA in situ) PMID:12915310
- Dcn (decorin): (TS25, immunohistochemistry) PMID:22355375; (TS28, immunohistochemistry) PMID:22355375
- Dkk3 (dickkopf WNT signaling pathway inhibitor 3): (TS27, RNA in situ) PMID:15759274
- Dlx2 (distal-less homeobox 2): (TS26, immunohistochemistry) PMID:7554927; (TS26, RNA in situ) PMID:1678612
- Dmp1 (dentin matrix protein 1): (TS26, RNA in situ) PMID:25978185
- Dspp (dentin sialophosphoprotein): (TS24, RNA in situ) PMID:18424784
- Dusp10 (dual specificity phosphatase 10): (TS26, immunohistochemistry) PMID:29445242; (TS24, immunohistochemistry) PMID:29445242; 1 more
- Edar (ectodysplasin-A receptor): (TS22, RNA in situ) PMID:11203701; (TS25, RNA in situ) PMID:11203701
- Egr1 (early growth response 1): (TS27, RNA in situ) PMID:1489725
- Ercc3 (excision repair cross-complementing rodent repair deficiency, complementation group 3): (TS22, RNA in situ) PMID:23239958; (TS27, RNA in situ) PMID:23239958; 1 more
- Fbln1 (fibulin 1): (TS26, RNA in situ) PMID:8850569
- Fbln2 (fibulin 2): (TS26, RNA in situ) PMID:8850569
- Fgf3 (fibroblast growth factor 3): (TS22, RNA in situ) PMID:15136142
- Fgf4 (fibroblast growth factor 4): (TS23, immunohistochemistry) PMID:14688221; (TS22, immunohistochemistry) PMID:14688221
- Fhl2 (four and a half LIM domains 2): (TS21, immunohistochemistry) PMID:26759258
- Flrt2 (fibronectin leucine rich transmembrane protein 2): (TS27, RNA in situ) PMID:19635589
- Flrt3 (fibronectin leucine rich transmembrane protein 3): (TS27, RNA in situ) PMID:19635589
- Fmod (fibromodulin): (TS27, immunohistochemistry) PMID:22355375
- Frg1 (FSHD region gene 1): (TS23, immunohistochemistry) PMID:27234941; (TS24, immunohistochemistry) PMID:27234941
- Gapdh (glyceraldehyde-3-phosphate dehydrogenase): (TS24, RNA in situ) PMID:18228199; (TS23, RNA in situ) PMID:18228199
- Gja1 (gap junction protein, alpha 1): (TS23, immunohistochemistry) PMID:18946008; (TS21, immunohistochemistry) PMID:18946008; 1 more
- Gpr85 (G protein-coupled receptor 85): (TS24, RNA in situ) PMID:15018813
- Gtf2ird1 (general transcription factor II I repeat domain-containing 1): (TS22, immunohistochemistry) PMID:12971990; (TS26, immunohistochemistry) PMID:12971990; 1 more
- Has3 (hyaluronan synthase 3): (TS21, RNA in situ) PMID:27289075
- Hmga2 (high mobility group AT-hook 2): (TS28, immunohistochemistry) PMID:30654938; (TS24, immunohistochemistry) PMID:30654938; 5 more
- Homer1 (homer scaffolding protein 1): (TS28, immunohistochemistry) PMID:32070057; (TS27, immunohistochemistry) PMID:32070057
- Homer2 (homer scaffolding protein 2): (TS27, immunohistochemistry) PMID:32070057; (TS28, immunohistochemistry) PMID:32070057
- Homer3 (homer scaffolding protein 3): (TS28, immunohistochemistry) PMID:32070057; (TS27, immunohistochemistry) PMID:32070057
- Hr (Hr, lysine demethylase and nuclear receptor corepressor): (TS26, RNA in situ) PMID:10536052
- Id1 (inhibitor of DNA binding 1, HLH protein): (TS24, RNA in situ) PMID:8922523
- Id2 (inhibitor of DNA binding 2): (TS24, RNA in situ) PMID:8922523
- Id3 (inhibitor of DNA binding 3): (TS23, RNA in situ) PMID:7655079; (TS24, RNA in situ) PMID:8922523
- Id4 (inhibitor of DNA binding 4): (TS24, RNA in situ) PMID:8922523
- Irf6 (interferon regulatory factor 6): (TS24, immunohistochemistry) PMID:33406080; (TS27, RNA in situ) PMID:23239958; 2 more
- Itga6 (integrin alpha 6): (TS26, RNA in situ) PMID:8834471
- Itgb1 (integrin beta 1 (fibronectin receptor beta)): (TS22, RNA in situ) PMID:8821033
- Itgb5 (integrin beta 5): (TS22, RNA in situ) PMID:8821033
- Itm2a (integral membrane protein 2A): (TS27, RNA in situ) PMID:25079563; (TS24, immunohistochemistry) PMID:25079563; 7 more
- Jag1 (jagged 1): (TS26, RNA in situ) PMID:9108364
- Kdm5b (lysine demethylase 5B): (TS22, RNA in situ) PMID:14516692
- Lin28a (lin-28 homolog A): (TS21, immunohistochemistry) PMID:28683410
- Map1lc3a (microtubule-associated protein 1 light chain 3 alpha): (TS21, immunohistochemistry) PMID:23052835; (TS22, immunohistochemistry) PMID:23793984
- Mapk1 (mitogen-activated protein kinase 1): (TS27, immunohistochemistry) PMID:28825193
- Mapk3 (mitogen-activated protein kinase 3): (TS27, immunohistochemistry) PMID:28825193
- Mdk (midkine): (TS26, RNA in situ) PMID:7698992
- Met (met proto-oncogene, receptor tyrosine kinase): (TS23, RNA in situ) PMID:8408200; (TS26, RNA in situ) PMID:8408200
- Mmp20 (matrix metallopeptidase 20 (enamelysin)): (TS27, RNA in situ) PMID:11023266
- Myc (Myc proto-oncogene, bHLH transcription factor): (TS23, RNA in situ) PMID:2031852
- Nanog (Nanog homeobox): (TS23, immunohistochemistry) PMID:30654938
- Ncam1 (neural cell adhesion molecule 1): (TS22, RNA in situ) PMID:12489161
- Nell1 (NEL-like 1): (TS27, immunohistochemistry) PMID:23264108; (TS21, immunohistochemistry) PMID:23264108; 2 more
- Nfkbia (nuclear factor of kappa light polypeptide gene enhancer in B cells inhibitor, alpha): (TS27, RNA in situ) PMID:23239958; (TS22, RNA in situ) PMID:23239958
- Numb (NUMB endocytic adaptor protein): (TS28, immunohistochemistry) PMID:23841055
- Orai1 (ORAI calcium release-activated calcium modulator 1): (TS25, immunohistochemistry) PMID:26178077
- Pdlim7 (PDZ and LIM domain 7): (TS21, immunohistochemistry) PMID:20706776
- Perp (PERP, TP53 apoptosis effector): (TS28, immunohistochemistry) PMID:24865245; (TS27, immunohistochemistry) PMID:24865245
- Pitx1 (paired-like homeodomain transcription factor 1): (TS25, RNA in situ) PMID:18082678; (TS27, RNA in situ) PMID:18082678
- Pitx2 (paired-like homeodomain transcription factor 2): (TS26, RNA in situ) PMID:9541211
- Plxna1 (plexin A1): (TS23, RNA in situ) PMID:15661641; (TS24, RNA in situ) PMID:15661641
- Plxnb1 (plexin B1): (TS27, RNA in situ) PMID:18799546
- Pou5f1 (POU domain, class 5, transcription factor 1): (TS27, immunohistochemistry) PMID:21073982
- Ptn (pleiotrophin): (TS28, immunohistochemistry) PMID:22382872
- Ptprk (protein tyrosine phosphatase receptor type K): (TS26, RNA in situ) PMID:9510027
- Ptpru (protein tyrosine phosphatase receptor type U): (TS26, RNA in situ) PMID:9510027
- Runx1 (runt related transcription factor 1): (TS27, RNA in situ) PMID:14516670
- Runx2 (runt related transcription factor 2): (TS21, immunohistochemistry) PMID:26759258
- Sack1h (scaffolding CK1 anchoring protein H): (TS28, RNA in situ) PMID:19545854; (TS27, immunohistochemistry) PMID:29676651
- Scube3 (signal peptide, CUB domain, EGF-like 3): (TS22, RNA in situ) PMID:17258941; (TS23, RNA in situ) PMID:17258941; 1 more
- Sdc1 (syndecan 1): (TS28, immunohistochemistry) PMID:17608588; (TS26, immunohistochemistry) PMID:17608588
- Sema3a (sema domain, immunoglobulin domain (Ig), short basic domain, secreted, (semaphorin) 3A): (TS26, RNA in situ) PMID:11231073
- Sema3c (sema domain, immunoglobulin domain (Ig), short basic domain, secreted, (semaphorin) 3C): (TS22, RNA in situ) PMID:11231073
- Sema3f (sema domain, immunoglobulin domain (Ig), short basic domain, secreted, (semaphorin) 3F): (TS26, RNA in situ) PMID:11231073; (TS24, RNA in situ) PMID:11231073
- Sema4c (sema domain, immunoglobulin domain (Ig), transmembrane domain (TM) and short cytoplasmic domain, (semaphorin) 4C): (TS27, RNA in situ) PMID:7656991
- Shh (sonic hedgehog signaling molecule): (TS23, RNA in situ) PMID:12385751; (TS24, RNA in situ) PMID:7589793; 1 more
- Slc10a7 (solute carrier family 10 (sodium/bile acid cotransporter family), member 7): (TS27, RNA in situ) PMID:30082715
- Smad1 (SMAD family member 1): (TS23, RNA in situ) PMID:9566949
- Smad2 (SMAD family member 2): (TS23, RNA in situ) PMID:9566949; (TS27, immunohistochemistry) PMID:28825193
- Smad3 (SMAD family member 3): (TS27, immunohistochemistry) PMID:28825193
- Sox11 (SRY (sex determining region Y)-box 11): (TS26, RNA in situ) PMID:26864488
- Sox17 (SRY (sex determining region Y)-box 17): (TS26, RNA in situ) PMID:26864488
- Sox2 (SRY (sex determining region Y)-box 2): (TS23, immunohistochemistry) PMID:30654938
- Sox21 (SRY (sex determining region Y)-box 21): (TS26, RNA in situ) PMID:26864488
- Sox6 (SRY (sex determining region Y)-box 6): (TS22, RNA in situ) PMID:26864488
- Sox8 (SRY (sex determining region Y)-box 8): (TS26, RNA in situ) PMID:26864488
- Sox9 (SRY (sex determining region Y)-box 9): (TS26, RNA in situ) PMID:9541211
- Spry2 (sprouty RTK signaling antagonist 2): (TS22, RNA in situ) PMID:15136142
- Tdg (thymine DNA glycosylase): (TS26, RNA in situ) PMID:9794235
- Tgfb1 (transforming growth factor, beta 1): (TS25, immunohistochemistry) PMID:1955457; (TS27, immunohistochemistry) PMID:28825193
- Tgfb2 (transforming growth factor, beta 2): (TS22, immunohistochemistry) PMID:10446266; (TS23, immunohistochemistry) PMID:10446266
- Tgfbr2 (transforming growth factor, beta receptor II): (TS22, immunohistochemistry) PMID:10446266
- Tgs1 (trimethylguanosine synthase 1): (TS24, immunohistochemistry) PMID:22982455
- Tle3 (transducin-like enhancer of split 3): (TS24, RNA in situ) PMID:8989517
- Tnfrsf19 (tumor necrosis factor receptor superfamily, member 19): (TS22, RNA in situ) PMID:12972005; (TS23, RNA in situ) PMID:12972005
- Tor1aip2 (torsin A interacting protein 2): (TS27, RNA in situ) PMID:20623326
- Trp53 (transformation related protein 53): (TS24, RNA in situ) PMID:1821855; (TS26, RNA in situ) PMID:1821855
- Tspyl2 (TSPY-like 2): (TS24, immunohistochemistry) PMID:12619135
- Vegfa (vascular endothelial growth factor A): (TS22, knock-in reporter) PMID:10433823
- Wnt10b (WNT family member 10B): (TS22, immunohistochemistry) PMID:14688221; (TS23, immunohistochemistry) PMID:14688221
- Zfp354c (zinc finger protein 354C): (TS28, immunohistochemistry) PMID:12070276

Further genes annotated to more specific terms (290):
Acp5, Adcy3, Ago1, Ago2, Ago3, Ago4, Agrn, Alcam, Alpl, Ambn, Ano1, Apcdd1, Ascl5, Atf1, Atf6, Atoh1, Barx2, Bcl11b, Becn1, Bmi1, Bmp7, Bmpr1a, Bmpr1b, Bmpr2, Bnc2,
Brd9, Casp12, Casp7, Cd2ap, Cdh2, Cdk6, Cdkn1a, Cdkn2b, Cemip2, Chrd, Chrna7, Cldn1, Cldn10, Cldn2, Cldn3, Cldn4, Cldn7, Col18a1, Col27a1, Col4a1, Col4a2, Col4a5, Col4a6, Cpne7, Cxcr4,
Cyp26a1, Dab1, Dact2, Dag1, Dgkq, Dhrs3, Dicer1, Dipk2a, Dlx3, Dlx4, Dlx5, Dlx6, Dnaja1, Dpysl4, Drosha, Dsc2, Dsc3, Dsg1a, Dsg2, Dsg3, Dsp, Dst, Eda, Egfl6, Egfr,
Eif2ak3, Eif3i, En1, Enam, Enpp2, Epas1, Erbb2, Ern1, Evc2, Fam20c, Fgf9, Fgfbp1, Fgfr1, Fgfr2, Fosb, Foxi3, Foxj1, Fras1, Frem1, Fst, Fus, Fxn, Fzd6, Gnrh1, Grem1,
Gtf2i, Hes1, Hey1, Hey2, Hif1a, Hsp90aa1, Hspa5, Hspa8, Hspg2, Inhba, Irx1, Itga2, Itgav, Itgb4, Jag2, Jup, Kdf1, Kdr, Kit, Klf10, Klf4, Kmt2d, Krt14, Krt5, Lama1,
Lama2, Lama3, Lama5, Lamb1, Lamb2, Lamb3, Lamc1, Lamc2, Lamc3, Larp1, Lef1, Lfng, Lgr4, Lgr5, Lgr6, Lin28b, Lrp4, Maged1, Map2k1, Map2k2, Mir140, Mir141, Mir148a, Mir193a, Mir203,
Mir205, Mir218-1, Mir218-2, Mir23b, Mir31, Mir363, Mir378a, Mir455, Mir711, Mir875, Mir98, Mki67, Msx2, mt-Atp6, Mtnr1a, Mtnr1b, Mycn, Myh10, Myo9a, Nectin1, Nectin2, Nectin3, Nectin4, Ngfr, Nhs,
Nid1, Nid2, Nog, Notch1, Notch2, Npnt, Nrp2, Nsd2, Ntn1, Ntn4, Nucleolin, Ocln, Omd, Orai2, Papln, Pcdhga12, Pcna, Pcp4, Pde11a, Pdgfa, Pdgfra, Pdgfrb, Pgk1, Phex, Phospho1,
Pitrm1, Pkp1, Plxnb2, Postn, Ppp3ca, Ppp3cb, Ppp3r1, Prnp, Ptch1, Ptch2, Ptma, Rapgef5, Rb1, Rell2, Reln, Robo1, Robo2, Rogdi, Ror2, Rpl21, Rps6ka1, Rps6ka2, Rps6ka3, Rps6ka6, Rspo1,
Rspo2, Rspo4, Runx3, S100a6, Satb2, Sdc2, Sdc3, Sdc4, Set, Sfrp2, Sfrp5, Six1, Slc20a1, Slc2a1, Slc2a2, Slc34a2, Slit1, Slit2, Smoc1, Smoc2, Sostdc1, Sox4, Sp6, Sp7, Sparc,
Spry4, Stau1, Stau2, Sulf1, Sulf2, Tbx1, Tcf7, Tead1, Tfap2a, Tff3, Tjp1, Tjp2, Tmsb10, Tmsb4x, Tnrc6a, Traf1, Traf2, Traf3, Traf4, Traf6, Trp63, Tuft1, Vcan, Vwa1, Vwc2,
Vwde, Wif1, Wnt10a, Wnt11, Wnt3, Wnt3a, Wnt4, Wnt5a, Wnt6, Wnt7a, Wnt7b, Wtap, Wwtr1, Xbp1, Yap1
